PMC7299312-pgen.1008601.s013.xlsx-Endo IV UP All treatments-Unnamed 7
Homo sapiens, Enrichr library Rummagene signatures

Study: PMC7299312
Set type: gene sets mined from supplementary tables of open-access papers
Resource: https://rummagene.com/

Labelled up (38):
IL6, ROBO2, PTCHD4, RGS5, TMEM130, CD200, F2RL2, TENT5C, PPP1R3C, ATP8B1, AMIGO2, TNFSF18, ARHGAP29, LYPD1, CSRNP3, CCL2, TNFRSF19, RCAN2, ACKR4, SERTAD4, SLC14A1, MEST, FRY, RASSF2, GPR39,
NCAM2, LRRC17, NCKAP5, IGFBP5, TNFSF4, TGFBI, MGAT5, SYTL5, ETV1, SFRP1, RGS4, ENPP1, LMO7
